Organism: Homo sapiens
Source: Enrichr library Rare Diseases AutoRIF Gene Lists
Set type: genes associated with a disease
Resource: https://amp.pharm.mssm.edu/geneshot/

Genes (37):
ABCC6, ASL, BID, BOLL, C2, CD36, CD79A, CD79B, CFTR, COL1A1, COL1A2, COL3A1, CRP, CYP27B1, ENPP1, FAM111A, FAM20C, FEV, FGF23, GALNT3, IK, KL, LAT, LRP5, MAL,
MARCO, MSC, POMC, PTH, REN, SARAF, SCARF2, SLC37A2, SOST, STS, TBCA, TBCE

Set: Caffey disease
